GNE-207
Homo sapiens, Probes & Drugs

Targets (18):
- BAZ2A (bromodomain adjacent to zinc finger domain 2A): biochemical pActivity 5.55
- BAZ2B (bromodomain adjacent to zinc finger domain 2B): biochemical pActivity 5.72
- BRD1 (bromodomain containing 1): biochemical pActivity 5.33
- BRD2 (bromodomain containing 2): biochemical pActivity 5.42
- BRD3 (bromodomain containing 3): biochemical pActivity 5.58
- BRD4 (bromodomain containing 4): biochemical pActivity 5.59
- BRD7 (bromodomain containing 7): biochemical pActivity 5.75
- BRD9 (bromodomain containing 9): biochemical pActivity 5.47
- BRDT (bromodomain testis associated): biochemical pActivity 5.68
- BRPF1 (bromodomain and PHD finger containing 1): biochemical pActivity 5.12
- BRPF3 (bromodomain and PHD finger containing 3): biochemical pActivity 5.27
- BRWD1 (bromodomain and WD repeat domain containing 1): biochemical pActivity 5.92
- CREBBP (CREB binding lysine acetyltransferase): biochemical pActivity 9.0
- EP300 (EP300 lysine acetyltransferase): biochemical pActivity 9.92
- PBRM1 (polybromo 1): biochemical pActivity 5.09
- TAF1 (TATA-box binding protein associated factor 1): biochemical pActivity 5.89
- TAF1L (TATA-box binding protein associated factor 1 like): biochemical pActivity 5.5
- TRIM24 (tripartite motif containing 24): biochemical pActivity 5.56
